Relations of Homo sapiens DYDC2 in curated interaction databases, through Pathway Commons

DYDC2 interacts with ARHGEF12 (BioGRID) [PMID 33961781]; DLGAP5 (BioGRID) [PMID 33961781]; DPY30 (IntAct/BioGRID) [PMID 32296183]; INPPL1 (BioGRID) [PMID 33961781]; NEDD8-MDP1 (BioGRID) [PMID 33961781]; NME5 (IntAct/BioGRID) [PMID 10688190, 16189514, 19447967, 31515488, 33961781]; POLR1A (IntAct/BioGRID) [PMID 32296183]; SCRN3 (BioGRID) [PMID 33961781]; TENT5D (IntAct/BioGRID) [PMID 32296183]; TGFBRAP1 (BioGRID) [PMID 33961781]; UBXN2A (IntAct/BioGRID) [PMID 32296183].